Gene set: UBE2O
Species: Homo sapiens
Database: Enrichr library BioPlex 2017
Set type: proteins that physically interact with the named protein or belong to its complex
Resource: http://bioplex.hms.harvard.edu/

Genes (39):
AKT2, BMP4, MYO5A, LZTR1, JPH4, ZNF556, IKZF5, FGFRL1, H2BC1, MRPL35, AKAP17A, NAP1L1, EPB41L5, RPL18, TRIM11, ZNF707, LUC7L, ZNF669, IFRD2, AURKAIP1, LUC7L2, ZNF574, PLEKHG4, MDK, L3MBTL2,
CLK3, CAVIN1, LLGL2, ZNF517, BUD23, ZNF563, PLD1, CCDC33, RIC8B, ZFP41, ZNF92, NOL12, RPL15, E4F1
